Compound: WAY-625913
Species: Homo sapiens
Database: Probes & Drugs

Targets (4):
- AMPC: biochemical pActivity 6.05
- FFP: biochemical pActivity 4.35
- GAA (alpha glucosidase): biochemical pActivity 4.65
- L3MBTL1 (L3MBTL histone methyl-lysine binding protein 1): biochemical pActivity 4.5
